Organism: Sus scrofa
Source: miEAA, miRBase Chromosomes mature

microRNAs (1):
- ssc-miR-9839-5p

microRNA set: Chromosome UScaf689
